# GO0006726 eye pigment biosynthetic process

Organism: Homo sapiens
Source: miEAA, miRWalk GO mature

microRNAs (13):
- hsa-miR-1-3p
- hsa-miR-124-3p
- hsa-miR-148b-3p
- hsa-miR-16-5p
- hsa-miR-181a-5p
- hsa-miR-18a-3p
- hsa-miR-20a-5p
- hsa-miR-335-5p
- hsa-miR-425-5p
- hsa-miR-484
- hsa-miR-615-3p
- hsa-miR-744-5p
- hsa-miR-92a-3p
